Organism: Xenopus tropicalis
Source: Gene Ontology annotations
Aspect: cellular component
Evidence codes: IBA biological aspect of ancestor

Genes annotated directly (1):
- topbp1 (DNA topoisomerase II binding protein 1): part of, IBA

GO term: BRCA1-B complex
A protein complex that contains the BRCA1-BARD1 heterodimer, BACH1 and TopBP1, and binds to DNA during S phase at DNA damage sites.
Identifier: GO:0070532
Parent terms: is a nuclear protein-containing complex
